Organism: Sus scrofa
Source: Gene Ontology annotations
Aspect: biological process
Evidence codes: IEA electronic annotation; ISS sequence or structural similarity

Genes annotated directly (2):
- PTGIS (prostaglandin I2 synthase): involved in, IEA
- TBXAS1 (thromboxane A synthase 1): involved in, IEA; ISS

Further genes annotated to more specific terms (57):
ABCC10, ACOX1, AKR1B1, AKR1C1, AKR1C2, AKR1C3, ALOX12, ALOX12B, ALOX15, ALOX15B, ALOX5, ALOX5AP, ALOXE3, BDKRB1, CD74, CPA1, CTHRC1, CYP1B1, CYP2B6B, CYP2C297, CYP2C301, CYP2C33, CYP2C42, CYP2D6, CYP2E1,
CYP2F1, CYP2G2, CYP2U1, DAGLA, DPEP1, DPEP2, EPHX1, GGT5, GPX1, GPX4, HPGDS, LOC100739163, LOC100739741, LTA4H, LTC4S, MGLL, MGST2, MGST3, MIF, PLA2G1B, PLA2G2F, PLA2G5, PNPLA8, PRXL2B, PTGDS,
PTGES2, PTGES3, PTGR1, PTGR2, PTGS1, PTGS2, TNFRSF1A

GO term: icosanoid metabolic process
The chemical reactions and pathways involving icosanoids, any of a group of C20 polyunsaturated fatty acids.
Identifier: GO:0006690
Synonyms: eicosanoid metabolic process; eicosanoid metabolism; icosanoid metabolism
Parent terms: is a carboxylic acid metabolic process
Child terms with annotated genes: leukotriene metabolic process (15); prostanoid metabolic process (23); arachidonate metabolic process (33); lipoxygenase pathway (8); icosanoid biosynthetic process (21)
